Organism: Homo sapiens
Source: miEAA, miRTarBase mature

microRNAs (4):
- hsa-miR-155-5p
- hsa-miR-197-3p
- hsa-miR-222-3p
- hsa-miR-34a-5p

microRNA set: NSUN5
